Organism: Mus musculus
Source: Gene Ontology annotations
Aspect: biological process
Evidence codes: IDA direct assay; IEA electronic annotation; IMP mutant phenotype; ISO sequence orthology

Genes annotated directly (5):
- Cldn1 (claudin 1): involved in, ISO; IEA
- Ripk2 (receptor (TNFRSF)-interacting serine-threonine kinase 2): acts upstream of or within, IMP PMID:11894097; IMP PMID:11894098
- Ocln (occludin): involved in, ISO
- Nfkbiz (nuclear factor of kappa light polypeptide gene enhancer in B cells inhibitor, zeta): involved in, IDA PMID:20876105
- Il18rap (interleukin 18 receptor accessory protein): acts upstream of or within, IMP PMID:15843532

Further genes annotated to more specific terms (12):
Pik3r1, Casp3, Nlrp6, Pdgfb, Nlrp3, Casp1, Il18, Gsdmd, Ifng, Akt1, Il18r1, Nek7

GO term: response to interleukin-18
Any process that results in a change in state or activity of a cell or an organism (in terms of movement, secretion, enzyme production, gene expression, etc.) as a result of an interleukin-18 stimulus.
Identifier: GO:0070673
Synonyms: response to IL-18
Parent terms: is a response to cytokine
Child terms with annotated genes: cellular response to interleukin-18 (13)
